GO term: mesonephric duct development
Species: Rattus norvegicus
Database: Gene Ontology annotations
Description: The process whose specific outcome is the progression of a mesonephric duct over time, from its initial formation to a mature structure. A mesonephric duct is a tube drains the mesonephros.
Identifier: GO:0072177
Synonyms: Wolffian duct development
Parent terms: is a mesonephric tubule development; is a nephric duct development
Child terms with annotated genes: mesonephric duct morphogenesis (7)
Aspect: biological process
Evidence codes: IEA electronic annotation; IEP expression pattern; ISO sequence orthology

Genes annotated directly (6):
- Greb1l (GREB1 like retinoic acid receptor coactivator): acts upstream of or within, ISO
- Pkd1 (polycystin 1, transient receptor potential channel interacting): involved in, IEA; ISO
- Lhx1 (LIM homeobox 1): involved in, IEP PMID:9496787
- Hnf1b (HNF1 homeobox B): acts upstream of or within, ISO
- Wnt11 (Wnt family member 11): involved in, IEA; ISO
- Pax2 (paired box 2): involved in, ISO

Further genes annotated to more specific terms (6):
- Gpc3 (glypican 3)
- Mir216a (microRNA 216a)
- Mir216b (microRNA 216b)
- Mir217 (microRNA 217)
- Osr1 (odd-skipped related transcription factor 1)
- Wnt9b (Wnt family member 9B)
